Organism: Mus musculus
Source: Alliance of Genome Resources disease annotations
Evidence codes: IEA electronic annotation

Associated genes (4):
- Nherf1 (NHERF family PDZ scaffold protein 1): implicated via orthology, IEA based on CG10939 (Dme), NHERF1 (Hsa)
- Nherf4 (NHERF family PDZ scaffold protein 4): implicated via orthology, IEA based on CG10939 (Dme)
- Pdzk1 (PDZ domain containing 1): implicated via orthology, IEA based on CG10939 (Dme)
- Nherf2 (NHERF family PDZ scaffold protein 2): implicated via orthology, IEA based on CG10939 (Dme)

Disease: hypophosphatemic nephrolithiasis/osteoporosis 2
A hypophosphatemic nephrolithiasis/osteoporosis that has material basis in heterozygous mutation in the SLC9A3R1 gene on chromosome 17q25.1.
Identifier: DOID:0080078
Synonyms: NHERF1-RELATED CONDITION; NPHLOP2
Parent terms: is a autosomal dominant disease; is a hypophosphatemic nephrolithiasis/osteoporosis; is a renal tubular transport disease
